hydroxyethylthiazole kinase activity
Saccharomyces cerevisiae S288C, Gene Ontology annotations

Catalysis of the reaction: 5-(2-hydroxyethyl)-4-methylthiazole + ATP = 4-methyl-5-(2-phosphoethyl)-thiazole + ADP + 2 H+.

Identifier: GO:0004417
Parent terms: is a kinase activity; is a phosphotransferase activity, alcohol group as acceptor
Aspect: molecular function
Evidence codes: IEA electronic annotation; IMP mutant phenotype

Genes annotated directly (1):
- THI6 (bifunctional hydroxyethylthiazole kinase/thiamine-phosphate diphosphorylase): enables, IMP PMID:7982968; IEA
